primary ciliary dyskinesia 20
Danio rerio, Alliance of Genome Resources disease annotations

A primary ciliary dyskinesia that is characterized by autosomal recessive inheritance with outer dynein arm defect, infantile onset of chronic sinopulmonary infections, and variable occurence of laterality defects and has material basis in homozygous or compound heterozygous mutation in the CCDC114 gene on chromosome 19q13.

Identifier: DOID:0110625
Synonyms: CILD20; CILIARY DYSKINESIA, PRIMARY, 20, WITH OR WITHOUT SITUS INVERSUS; ODAD1-RELATED CONDITION
Parent terms: is a primary ciliary dyskinesia
Evidence codes: IEA electronic annotation

Associated genes (1):
- odad1 (outer dynein arm docking complex subunit 1): implicated via orthology, IEA based on ODAD1 (Hsa)
